GO term: circadian regulation of translation
Species: Drosophila melanogaster
Database: Gene Ontology annotations
Description: Any process that modulates the frequency, rate or extent of mRNA translation with a regularity of approximately 24 hours.
Identifier: GO:0097167
Synonyms: regulation of mRNA translation in response to circadian clock
Parent terms: is a regulation of translation; is a circadian rhythm
Aspect: biological process
Evidence codes: IGI genetic interaction; IMP mutant phenotype; IPI physical interaction

Genes annotated directly (1):
- Atx2 (Ataxin-2): involved in, IMP PMID:23687047; IPI with tyf PMID:23687047; IGI with per PMID:23687048; IGI with tyf PMID:23687048
